pons (part 4 of 4)
Mus musculus, Alliance of Genome Resources curated wild-type expression

Identifier: EMAPA:17563
Parent terms: part of metencephalon basal plate
Child terms with annotated genes: pons mantle layer (714); pons marginal layer (32); pons ventricular layer (397); abducens nucleus (6); cochlear nucleus (64); facial nucleus (92); laterodorsal tegmental nucleus (5); locus coeruleus (47); nucleus of trapezoid body (16); parabrachial nucleus (15); peduncular pontine nucleus (6); pontine nucleus (82); superior olivary nucleus (28); trigeminal nucleus (84); ventral tegmental nucleus (3); median sulcus (1); nucleus incertus (5)
Aspect: anatomical structure
Further genes annotated only to more specific terms: 852

Genes expressed here, continued:
- Atp11a: (TS28, RNA in situ) PMID:11015572
- Sema3a: (TS22, RNA in situ) PMID:14681479; (TS24, RNA in situ) PMID:9204478
- Pgk1: (TS22, RNA in situ) PMID:17626619; (TS22, RNA in situ) PMID:14681479
- Adhfe1: (TS22, RNA in situ) PMID:14681479
- Slc12a9: (TS22, RNA in situ) PMID:14681479
- Scly: (TS22, RNA in situ) PMID:14681479
- Pgam2: (TS22, RNA in situ) PMID:14681479; (TS22, RNA in situ) PMID:17626619
- Trim25: (TS22, RNA in situ) PMID:14681479
- Mmp15: (TS22, RNA in situ) PMID:14681479
- Tgm2: (TS23, RT-PCR) PMID:15857675; (TS26, RT-PCR) PMID:15857675; 1 more
- Bche: (TS22, RNA in situ) PMID:14681479
- Ca1: (TS22, RNA in situ) PMID:14681479
- Robo3 (roundabout guidance receptor 3): (TS24, immunohistochemistry) PMID:30697732
- Arid5a: (TS22, RNA in situ) PMID:14681479
- Aldh1l1: (TS22, RNA in situ) PMID:14681479
- Amy1: (TS22, RNA in situ) PMID:14681479
- Gata2 (GATA binding protein 2): (TS22, RNA in situ) PMID:14681479; (TS22, RNA in situ) PMID:21345367
- Man1a2 (mannosidase, alpha, class 1A, member 2): (TS22, RNA in situ) PMID:14681479
- Dlx3: (TS22, RNA in situ) PMID:14681479
- Gcsh: (TS22, RNA in situ) PMID:14681479
- Slc27a1: (TS23, RNA in situ) PMID:21267068; (TS22, RNA in situ) PMID:14681479
- Vip: (TS21, RNA in situ) PMID:8627335; (TS22, RNA in situ) PMID:14681479
- Hsd3b9: (TS22, RNA in situ) PMID:14681479
- Impa1: (TS22, RNA in situ) PMID:14681479
- Ckmt1: (TS22, RNA in situ) PMID:14681479
- Srgap3 (SLIT-ROBO Rho GTPase activating protein 3): (TS22, RNA in situ) PMID:14681479
- Golga4: (TS22, RNA in situ) PMID:14681479
- Stmn3: (TS22, RNA in situ) PMID:14681479
- Zbtb20: (TS22, RNA in situ) PMID:17953485; (TS22, RNA in situ) PMID:14681479
- Plxnb2: (TS22, RNA in situ) PMID:14681479
- Pax6: (TS28, northern) PMID:1612585; (TS25, RNA in situ) PMID:10595513; 5 more
- Erh: (TS22, RNA in situ) PMID:14681479
- Adamts1: (TS22, RNA in situ) PMID:14681479
- Tph2 (tryptophan hydroxylase 2): (TS22, RNA in situ) PMID:14681479
- Dlst: (TS22, RNA in situ) PMID:14681479; (TS22, RNA in situ) PMID:17626619
- Aldh1a3: (TS22, RNA in situ) PMID:14681479
- Cox6b1: (TS22, RNA in situ) PMID:14681479
- Sdhb: (TS22, RNA in situ) PMID:14681479; (TS22, RNA in situ) PMID:17626619
- Itga4: (TS22, RNA in situ) PMID:14681479
- Tesk2: (TS22, RNA in situ) PMID:14681479
- Twf1: (TS22, RNA in situ) PMID:14681479
- Aacs: (TS22, RNA in situ) PMID:14681479
- Map3k2: (TS22, RNA in situ) PMID:14681479
- Cdh10: (TS22, RNA in situ) PMID:14681479
- Wls: (TS22, RNA in situ) PMID:20549736; (TS21, immunohistochemistry) PMID:20549736
- Slc6a4: (TS22, RNA in situ) PMID:14681479; (TS23, RNA in situ) PMID:21267068; 1 more
- Ebf3: (TS22, RNA in situ) PMID:9389446
- Dlx5: (TS22, RNA in situ) PMID:14681479
- Ptdss1: (TS22, RNA in situ) PMID:14681479
- Rrm2b: (TS22, RNA in situ) PMID:14681479
- Asrgl1: (TS22, RNA in situ) PMID:14681479
- Tbk1: (TS22, RNA in situ) PMID:14681479
- Pfkfb4: (TS22, RNA in situ) PMID:14681479
- Manf: (TS28, RT-PCR) PMID:18718866
- Cntn1 (contactin 1): (TS22, RNA in situ) PMID:14681479
- Tgfbr2: (TS21, RNA in situ) PMID:8541216
- Map3k14: (TS22, RNA in situ) PMID:14681479
- Entpd6: (TS22, RNA in situ) PMID:14681479
- Ndufa1: (TS22, RNA in situ) PMID:14681479
- Tpi1: (TS22, RNA in situ) PMID:17626619; (TS22, RNA in situ) PMID:14681479
- Abcf2: (TS22, RNA in situ) PMID:14681479
- Cyp4f13: (TS22, RNA in situ) PMID:14681479
- Plpp1: (TS22, RNA in situ) PMID:14681479
- Igf1: (TS22, RNA in situ) PMID:14681479
- Spcs2: (TS22, RNA in situ) PMID:14681479
- Mupc: (TS22, RNA in situ) PMID:14681479
- Atp6v0a1 (ATPase, H+ transporting, lysosomal V0 subunit A1): (TS22, RNA in situ) PMID:14681479
- Neurl1b: (TS21, RNA in situ) PMID:19723503
- Ptbp2: (TS22, RNA in situ) PMID:14681479
- Foxa1: (TS23, RNA in situ) PMID:8187630; (TS22, RNA in situ) PMID:14681479
- Rad54b: (TS22, RNA in situ) PMID:14681479
- Cpd: (TS22, RNA in situ) PMID:14681479
- Marcksl1: (TS22, RNA in situ) PMID:14681479
- Epor: (TS20, immunohistochemistry) PMID:11807041
- Stil: (TS22, RNA in situ) PMID:14681479
- Asah1: (TS22, RNA in situ) PMID:14681479
- Ip6k2: (TS22, RNA in situ) PMID:14681479
- Gas1: (TS22, RNA in situ) PMID:14681479
- Barhl1: (TS27, RNA in situ) PMID:15044550; (TS25, RNA in situ) PMID:25519244; 2 more
- Chrd: (TS22, RNA in situ) PMID:14681479
- Pla2g5 (phospholipase A2, group V): (TS22, RNA in situ) PMID:14681479
- Bcat2: (TS22, RNA in situ) PMID:14681479
- Nes: (TS28, immunohistochemistry) PMID:24260314
- Traf4: (TS22, RNA in situ) PMID:14681479
- Esd: (TS22, RNA in situ) PMID:14681479
- Mtf2: (TS22, RNA in situ) PMID:14681479
- Tgif2: (TS22, RNA in situ) PMID:14681479; (TS23, RNA in situ) PMID:15749073
- Gpr3: (TS28, knock-in reporter)
- Sfrp5: (TS22, RNA in situ) PMID:14681479
- Top2a: (TS22, RNA in situ) PMID:14681479
- Ak2: (TS22, RNA in situ) PMID:14681479
- Slc6a7: (TS23, RNA in situ) PMID:21267068
- Ptchd1: (TS28, RT-PCR) PMID:28416808; (TS23, RT-PCR) PMID:28416808; 1 more
- Siah1b: (TS22, RNA in situ) PMID:14681479
- Hs3st4: (TS22, RNA in situ) PMID:14681479
- Pnpo: (TS22, RNA in situ) PMID:14681479
- Gata3: (TS22, RNA in situ) PMID:14681479; (TS22, RNA in situ) PMID:7956841; 1 more
- Esrrb: (TS22, RNA in situ) PMID:14681479
- Bub1b: (TS22, RNA in situ) PMID:14681479
- Tsc22d4: (TS28, RT-PCR) PMID:15895388; (TS28, RNA in situ) PMID:15895388
- Rtn1: (TS28, RNA in situ) PMID:14664809
- Atf6b: (TS22, RNA in situ) PMID:14681479
- Kmt2e: (TS22, RNA in situ) PMID:14681479
- Tle3: (TS22, RNA in situ) PMID:14681479
- Sorbs3: (TS20, RNA in situ) PMID:11472845
- Boc: (TS20, RNA in situ) PMID:11891987; (TS23, RNA in situ) PMID:11891987; 4 more
- Ptges: (TS22, RNA in situ) PMID:14681479
- Lix1 (limb and CNS expressed 1): (TS22, RNA in situ) PMID:14681479
- Nefm: (TS23, RNA in situ) PMID:21267068; (TS22, immunohistochemistry) PMID:14643678; 2 more
- Cadps: (TS24, immunohistochemistry) PMID:16506193
- Cbr1: (TS22, RNA in situ) PMID:14681479
- Hmgcs1: (TS22, RNA in situ) PMID:14681479
- Sla: (TS22, RNA in situ) PMID:17953485; (TS22, RNA in situ) PMID:14681479
- Hsd17b10: (TS22, RNA in situ) PMID:14681479
- Atp6v0e2: (TS22, RNA in situ) PMID:14681479
- Ccne1: (TS28, immunohistochemistry) PMID:20863901
- Dbx1: (TS28, knock-in reporter)
- Pcdh9: (TS22, RNA in situ) PMID:14681479
- Slc27a3 (solute carrier family 27 (fatty acid transporter), member 3): (TS22, RNA in situ) PMID:14681479
- Polr1d: (TS22, RNA in situ) PMID:14681479
- Sema4g: (TS22, RNA in situ) PMID:10495281
- Ubr4 (ubiquitin protein ligase E3 component n-recognin 4): (TS22, RNA in situ) PMID:14681479
- Pank1: (TS22, RNA in situ) PMID:14681479
- Slc22a4: (TS23, RNA in situ) PMID:21267068
- Elovl6: (TS22, RNA in situ) PMID:14681479
- Neto1: (TS26, RNA in situ) PMID:15464227; (TS23, RNA in situ) PMID:15464227; 1 more
- Tubb3: (TS21, immunohistochemistry) PMID:27176894; (TS22, immunohistochemistry) PMID:7869079
- Comt: (TS22, RNA in situ) PMID:14681479
- Rtl1: (TS27, immunohistochemistry) PMID:33484574
- Acad9: (TS22, RNA in situ) PMID:14681479
- Acsl6: (TS22, RNA in situ) PMID:14681479
- Cyp2j6: (TS22, RNA in situ) PMID:14681479
- Gnpat: (TS22, RNA in situ) PMID:14681479
- Dusp9: (TS22, RNA in situ) PMID:14681479
- Zfp423: (TS22, RNA in situ) PMID:14681479; (TS22, RNA in situ) PMID:17953485
- Lrp6: (TS22, RNA in situ) PMID:14681479
- Kcnab2: (TS23, RNA in situ) PMID:21267068
- Npas3: (TS20, RNA in situ) PMID:10534623
- Rtn3: (TS28, RNA in situ) PMID:14664809
- Reg3b: (TS26, RNA in situ) PMID:21681751; (TS23, RNA in situ) PMID:21681751
- Hmx2: (TS21, knock-in reporter) PMID:11748138; (TS20, knock-in reporter) PMID:11748138; 2 more
- Pisd: (TS22, RNA in situ) PMID:14681479
- Pnck (pregnancy upregulated non-ubiquitously expressed CaM kinase): (TS22, RNA in situ) PMID:17953485; (TS22, RNA in situ) PMID:14681479
- Camk2g: (TS22, RNA in situ) PMID:14681479
- Slc13a2: (TS22, RNA in situ) PMID:14681479; (TS23, RNA in situ) PMID:21267068
- Pla2g7: (TS22, RNA in situ) PMID:14681479
- Tmeff1: (TS22, RNA in situ) PMID:14681479
- Tomm70a: (TS22, RNA in situ) PMID:14681479
- Pcyox1: (TS22, RNA in situ) PMID:14681479
- Zhx3: (TS22, RNA in situ) PMID:14681479
- Syncrip: (TS22, RNA in situ) PMID:14681479
- App: (TS22, RNA in situ) PMID:14681479
- Ckm: (TS22, RNA in situ) PMID:14681479
- Me3: (TS22, RNA in situ) PMID:14681479
- Cd99l2: (TS28, RNA in situ) PMID:12706889
- Pigq: (TS22, RNA in situ) PMID:14681479
- Pcsk1: (TS22, RNA in situ) PMID:14681479
- Gyg1: (TS22, RNA in situ) PMID:14681479
- Mapk3: (TS22, RNA in situ) PMID:14681479
- Chrna4: (TS22, RNA in situ) PMID:17953485; (TS22, RNA in situ) PMID:14681479
- Cpt1c: (TS22, RNA in situ) PMID:14681479
- Rnf220: (TS20, RNA in situ) PMID:32094113; (TS24, RNA in situ) PMID:32094113
- AI593442: (TS22, RNA in situ) PMID:14681479
- Gpd1: (TS22, RNA in situ) PMID:14681479
- Tmem176b: (TS22, RNA in situ) PMID:14681479
- Cyp4f14 (cytochrome P450, family 4, subfamily f, polypeptide 14): (TS22, RNA in situ) PMID:14681479
- Syne2: (TS22, RNA in situ) PMID:14681479
- Fzd6: (TS22, RNA in situ) PMID:14681479
- E2f4: (TS22, RNA in situ) PMID:14681479
- Gpr101: (TS22, RNA in situ) PMID:14681479
- Map4k3: (TS22, RNA in situ) PMID:14681479
- Tusc3 (tumor suppressor candidate 3): (TS22, RNA in situ) PMID:14681479
- Nkain4: (TS22, RNA in situ) PMID:14681479
- Ntan1: (TS22, RNA in situ) PMID:14681479
- Adcy3 (adenylate cyclase 3): (TS22, RNA in situ) PMID:14681479; (TS28, RNA in situ) PMID:16615126
- Rbm11: (TS22, RNA in situ) PMID:14681479
- Ehhadh: (TS22, RNA in situ) PMID:14681479
- Lhx5: (TS22, RNA in situ) PMID:14681479; (TS22, RNA in situ) PMID:17953485
- Pld3: (TS22, RNA in situ) PMID:14681479
- Abcd3: (TS22, RNA in situ) PMID:14681479
- Gad1: (TS20, RNA in situ) PMID:10931484; (TS22, RNA in situ) PMID:14681479
- Slc26a7: (TS23, RNA in situ) PMID:21267068
- Pgm2l1: (TS22, RNA in situ) PMID:14681479
- Ulk2: (TS22, RNA in situ) PMID:14681479
- Fam184a: (TS23, RNA in situ) PMID:21267068
- Nme7: (TS22, RNA in situ) PMID:14681479
- Coasy: (TS28, northern) PMID:11980892
- Pou4f1: (TS28, RNase protection) PMID:7904822
- Hlf: (TS22, RNA in situ) PMID:14681479
- Map3k5: (TS22, RNA in situ) PMID:14681479
- Cdk4: (TS22, RNA in situ) PMID:14681479
- Il10rb: (TS22, RNA in situ) PMID:14681479
- Fubp3: (TS22, RNA in situ) PMID:14681479
- Gpr88: (TS22, RNA in situ) PMID:14681479
- Pmm1: (TS22, RNA in situ) PMID:14681479
- Ppt1: (TS22, RNA in situ) PMID:14681479
- Kcnip4 (Kv channel interacting protein 4): (TS28, RT-PCR) PMID:16112838
- Calcb: (TS22, RNA in situ) PMID:14681479
- Ces2g: (TS22, RNA in situ) PMID:14681479
- Atp9b: (TS25, RNA in situ) PMID:11015572
- Scg2: (TS22, RNA in situ) PMID:14681479
- Tal1: (TS21, RNA in situ) PMID:9931488
- Mthfs: (TS22, RNA in situ) PMID:14681479
- Vldlr: (TS28, western) PMID:19393635; (TS28, RNase protection) PMID:19393635; 1 more
- Ikzf1: (TS22, RNA in situ) PMID:14681479
- Onecut1: (TS25, RNA in situ) PMID:9441665
- Nt5c3: (TS22, RNA in situ) PMID:14681479
- Memo1: (TS22, RNA in situ) PMID:14681479
- Esr2: (TS26, immunohistochemistry) PMID:17159139; (TS20, immunohistochemistry) PMID:17159139
- Prkcd: (TS28, northern) PMID:1477958
- Acox1: (TS22, RNA in situ) PMID:14681479
- Inpp5j: (TS22, RNA in situ) PMID:14681479
- Gins1: (TS22, RNA in situ) PMID:14681479
- Dtx1: (TS22, RNA in situ) PMID:14681479; (TS22, RNA in situ) PMID:17953485
- Prickle1: (TS28, RT-PCR) PMID:17868671; (TS20, RNA in situ) PMID:14516664
- Ccnl2: (TS22, RNA in situ) PMID:14681479
- Sptlc2: (TS22, RNA in situ) PMID:14681479
- Avp: (TS22, RNA in situ) PMID:17953485; (TS22, RNA in situ) PMID:14681479
- Bhlhe22: (TS22, RNA in situ) PMID:14681479
- Galnt14: (TS22, RNA in situ) PMID:14681479
- Fars2: (TS22, RNA in situ) PMID:14681479
- Slc6a11: (TS23, RNA in situ) PMID:21267068
- Bub1: (TS22, RNA in situ) PMID:14681479
- Gstz1: (TS22, RNA in situ) PMID:14681479
- Cyp39a1: (TS22, RNA in situ) PMID:14681479
- Ephb2: (TS22, RNA in situ) PMID:14681479
- Dclk1: (TS21, immunohistochemistry) PMID:18231966
- Elmo1 (engulfment and cell motility 1): (TS28, RNA in situ) PMID:31521773; (TS25, RNA in situ) PMID:31521773
- Kremen1 (kringle containing transmembrane protein 1): (TS22, RNA in situ) PMID:14681479
- Aldob: (TS22, RNA in situ) PMID:17626619
- Npr2: (TS22, RNA in situ) PMID:14681479
- Arf4: (TS23, RNA in situ) PMID:21267068
- Map2k3: (TS22, RNA in situ) PMID:14681479
- Dgkg: (TS22, RNA in situ) PMID:14681479
- Cpt1a: (TS22, RNA in situ) PMID:14681479
- Aadac: (TS22, RNA in situ) PMID:14681479
- Dusp22 (dual specificity phosphatase 22): (TS22, RNA in situ) PMID:14681479
- Slc2a3: (TS23, RNA in situ) PMID:21267068; (TS21, RNA in situ) PMID:10965149
- Dkk2: (TS22, RNA in situ) PMID:14681479
- Amelx: (TS22, immunohistochemistry) PMID:19097165
- Epha5: (TS22, RNA in situ) PMID:14681479; (TS28, RNA in situ) PMID:9221918; 5 more
- Aldh2: (TS22, RNA in situ) PMID:14681479
- Flt3 (FMS-like tyrosine kinase 3): (TS28, northern) PMID:7917833
- Ogt: (TS22, RNA in situ) PMID:14681479
- Pomgnt1: (TS22, RNA in situ) PMID:14681479
- Pde1b (phosphodiesterase 1B, Ca2+-calmodulin dependent): (TS22, RNA in situ) PMID:14681479; (TS22, RNA in situ) PMID:17953485
- Bicral: (TS22, RNA in situ) PMID:14681479
- Pold1: (TS22, RNA in situ) PMID:14681479
- Vsnl1: (TS23, immunohistochemistry) PMID:22138150; (TS21, RNA in situ) PMID:22138150; 1 more
- Kif15: (TS22, RNA in situ) PMID:14681479
- Adgre1: (TS22, immunohistochemistry) PMID:7869079
- Ascl1: (TS22, RNA in situ) PMID:14681479
- Arhgap24 (Rho GTPase activating protein 24): (TS23, RNA in situ) PMID:21267068
- Phox2b (paired-like homeobox 2b): (TS20, immunohistochemistry) PMID:32094113; (TS22, RNA in situ) PMID:14681479; 2 more
- Snw1: (TS22, RNA in situ) PMID:14681479
- Chst2: (TS22, RNA in situ) PMID:14681479
- Gapdh: (TS22, RNA in situ) PMID:17626619; (TS22, RNA in situ) PMID:14681479
- Ms4a3: (TS24, immunohistochemistry) PMID:15704002; (TS22, immunohistochemistry) PMID:15704002; 2 more
- Ebf1: (TS22, immunohistochemistry) PMID:8756438; (TS22, RNA in situ) PMID:14681479; 1 more
- Epcip: (TS22, RNA in situ) PMID:14681479
- Cited2 (Cbp/p300-interacting transactivator, with Glu/Asp-rich carboxy-terminal domain, 2): (TS22, RNA in situ) PMID:14681479
- Usp16: (TS22, RNA in situ) PMID:14681479
- Map3k12: (TS22, RNA in situ) PMID:14681479
- Galk1: (TS22, RNA in situ) PMID:14681479
- Abt1: (TS22, RNA in situ) PMID:14681479
- Ywhae (tyrosine 3-monooxygenase/tryptophan 5-monooxygenase activation protein, epsilon polypeptide): (TS22, RNA in situ) PMID:14681479
- Prox1: (TS20, RNA in situ) PMID:7908825; (TS22, RNA in situ) PMID:17117441; 3 more
- Vasp: (TS27, western) PMID:10069337; (TS28, western) PMID:10069337
- Bdp1: (TS22, RNA in situ) PMID:14681479
- Dbh: (TS21, RNA in situ) PMID:8922421; (TS20, RNA in situ) PMID:32094113; 1 more
- Slc6a9: (TS23, RNA in situ) PMID:21267068
- Eps8l3: (TS22, RNA in situ) PMID:14681479
- Cyp3a11: (TS22, RNA in situ) PMID:14681479
- Atp8a1 (ATPase phospholipid transporting 8A1): (TS22, RNA in situ) PMID:14681479
- AI606473: (TS22, RNA in situ) PMID:14681479
- Adcy6: (TS28, RNA in situ) PMID:16615126; (TS22, RNA in situ) PMID:14681479
- Uchl1 (ubiquitin carboxy-terminal hydrolase L1): (TS22, RNA in situ) PMID:14681479
- Slc12a2: (TS26, RNA in situ) PMID:11287208
- Glb1: (TS22, RNA in situ) PMID:14681479
- 9130024F11Rik: (TS22, RNA in situ) PMID:17953485; (TS22, RNA in situ) PMID:14681479
- Mgat3: (TS22, RNA in situ) PMID:14681479
- Slc4a8: (TS23, RNA in situ) PMID:21267068; (TS22, RNA in situ) PMID:14681479
- Foxb1: (TS21, RNA in situ) PMID:9878737
- Nrcam: (TS22, RNA in situ) PMID:14681479
- Aspa: (TS22, RNA in situ) PMID:14681479
- Slc6a2: (TS28, RT-PCR) PMID:17408864; (TS23, RNA in situ) PMID:21267068
- Gucy1a1: (TS22, RNA in situ) PMID:14681479
- Efna3: (TS22, RNA in situ) PMID:14681479
- Ddc: (TS22, RNA in situ) PMID:14681479
- Nedd9: (TS20, immunohistochemistry) PMID:18282814
- Cnot2 (CCR4-NOT transcription complex, subunit 2): (TS28, western) PMID:21741365
- Apoe: (TS22, RNA in situ) PMID:14681479
- Slc27a6: (TS22, RNA in situ) PMID:14681479
- Rnf11: (TS22, RNA in situ) PMID:14681479
- Slit2: (TS22, RNA in situ) PMID:14681479
- Prune2: (TS22, RNA in situ) PMID:14681479
- A530020G20Rik (RIKEN cDNA A530020G20 gene): (TS23, RNA in situ) PMID:21267068
- Pkm: (TS22, RNA in situ) PMID:17626619; (TS22, RNA in situ) PMID:14681479
- Calb2: (TS22, RNA in situ) PMID:14681479; (TS22, RNA in situ) PMID:17953485
- E2f3: (TS21, RNA in situ) PMID:9376316; (TS22, RNA in situ) PMID:14681479
- Haus6: (TS22, RNA in situ) PMID:14681479
- Syt13: (TS22, RNA in situ) PMID:14681479
- Hs6st2: (TS22, RNA in situ) PMID:14681479; (TS22, RNA in situ) PMID:15499561
- B4galt6: (TS22, RNA in situ) PMID:14681479
- Cnot1: (TS22, RNA in situ) PMID:14681479; (TS28, western) PMID:21741365
- Isl2: (TS26, immunohistochemistry) PMID:21945624
- Art1: (TS22, RNA in situ) PMID:14681479
- Ferd3l: (TS21, RNA in situ) PMID:12217327; (TS28, RT-PCR) PMID:11472856; 2 more
- Th: (TS22, RNA in situ) PMID:14681479; (TS20, RNA in situ) PMID:16987254
- Mecp2: (TS22, RNA in situ) PMID:15780747; (TS22, RNA in situ) PMID:14681479; 9 more
- Syt3: (TS22, RNA in situ) PMID:14681479
- Matn4: (TS28, immunohistochemistry) PMID:11279097; (TS27, immunohistochemistry) PMID:11279097
- Zfand5: (TS22, RNA in situ) PMID:14681479
- Hdac1: (TS21, immunohistochemistry) PMID:18651664
- Smc4: (TS22, RNA in situ) PMID:14681479
- Tac1: (TS22, RNA in situ) PMID:14681479; (TS22, RNA in situ) PMID:17953485
- Apcdd1 (adenomatosis polyposis coli down-regulated 1): (TS21, RNA in situ) PMID:15465500
- Cs (citrate synthase): (TS22, RNA in situ) PMID:17626619; (TS22, RNA in situ) PMID:14681479
- Agk: (TS22, RNA in situ) PMID:14681479
- Nr1d2: (TS22, RNA in situ) PMID:14681479
- Ppef1: (TS21, RNA in situ) PMID:9215685
- Hk1: (TS22, RNA in situ) PMID:14681479; (TS22, RNA in situ) PMID:17626619
- Ebf2: (TS22, RNA in situ) PMID:9389446
- Wnt5a (WNT family member 5A): (TS22, RNA in situ) PMID:14681479; (TS20, RNA in situ) PMID:16987254
- Frzb: (TS22, RNA in situ) PMID:14681479
- Pcsk1n (proprotein convertase subtilisin/kexin type 1 inhibitor): (TS22, RNA in situ) PMID:14681479
- Srpk1 (serine/arginine-rich protein specific kinase 1): (TS22, RNA in situ) PMID:14681479
- Gstm2: (TS22, RNA in situ) PMID:14681479
- Naa20: (TS26, immunohistochemistry) PMID:22101279; (TS22, immunohistochemistry) PMID:22101279
- Elf1: (TS22, RNA in situ) PMID:14681479
- Dhcr24: (TS22, RNA in situ) PMID:14681479
- Dach1: (TS20, RNA in situ) PMID:10502109
- Acly: (TS22, RNA in situ) PMID:14681479; (TS28, knock-in reporter) PMID:14662765
- Pklr: (TS22, RNA in situ) PMID:17626619; (TS22, RNA in situ) PMID:14681479
- Prkag2: (TS22, RNA in situ) PMID:14681479
- Sox2: (TS22, RNA in situ) PMID:14681479
- Prim1: (TS22, RNA in situ) PMID:14681479
- Neurog1: (TS22, RNA in situ) PMID:14681479; (TS22, RNA in situ) PMID:17953485
- Esr1 (estrogen receptor 1 (alpha)): (TS22, RNA in situ) PMID:14681479
- Cnot3: (TS28, western) PMID:21741365
- Lztr1: (TS22, RNA in situ) PMID:14681479
- Parva: (TS22, RNA in situ) PMID:14681479
- Smarcad1: (TS26, RNA in situ) PMID:1489724; (TS26, knock-in reporter) PMID:1489724
- Gdi2 (GDP dissociation inhibitor 2): (TS22, RNA in situ) PMID:14681479
- Mrap (melanocortin 2 receptor accessory protein): (TS28, RNA in situ) PMID:12036298
- Parvb: (TS22, RNA in situ) PMID:14681479
- Frat2: (TS22, RNA in situ) PMID:14681479
- Hnrnpdl: (TS22, RNA in situ) PMID:14681479
- Pdha1: (TS22, RNA in situ) PMID:14681479
- Zdbf2: (TS28, RT-PCR) PMID:24589776
- Urod: (TS22, RNA in situ) PMID:14681479
- Phpt1: (TS22, RNA in situ) PMID:14681479
- Plod1: (TS22, RNA in situ) PMID:14681479
- Cdh6: (TS22, RNA in situ) PMID:14681479
- Atp1a1: (TS22, RNA in situ) PMID:14681479
- Akr1b1: (TS22, RNA in situ) PMID:14681479
- Nt5c2: (TS22, RNA in situ) PMID:14681479
- Hsd3b6: (TS22, RNA in situ) PMID:14681479
- Pla2g10: (TS22, RNA in situ) PMID:14681479
- Ivd: (TS22, RNA in situ) PMID:14681479
- Slc25a22: (TS23, RNA in situ) PMID:21267068; (TS22, RNA in situ) PMID:14681479
- Pitx2: (TS22, RNA in situ) PMID:14681479
- Bmpr1a: (TS22, RNA in situ) PMID:14681479
- Extl3: (TS22, RNA in situ) PMID:14681479
- Cbs (cystathionine beta-synthase): (TS22, RNA in situ) PMID:14681479
- Clu: (TS22, RNA in situ) PMID:14681479
- Map2k1: (TS22, RNA in situ) PMID:14681479
- Ddx5: (TS22, RNA in situ) PMID:14681479
- Nudc: (TS22, RNA in situ) PMID:14681479
- Trerf1: (TS28, RNA in situ) PMID:12556907
- Wars2: (TS22, RNA in situ) PMID:14681479
- Plpp3: (TS22, RNA in situ) PMID:14681479
- Pafah1b3: (TS22, RNA in situ) PMID:14681479
- Per2: (TS22, RNA in situ) PMID:14681479
- Ptpru: (TS22, RNA in situ) PMID:14681479
- Esrra (estrogen related receptor, alpha): (TS21, RNA in situ) PMID:9256346; (TS25, RNA in situ) PMID:9256346; 1 more
- Cdh20: (TS22, RNA in situ) PMID:14681479
- Neo1: (TS23, RNA in situ) PMID:9264410; (TS22, RNA in situ) PMID:14681479
- Tal2: (TS21, RNA in situ) PMID:9931488
- Gstt1: (TS22, RNA in situ) PMID:14681479
- Man2b2: (TS22, RNA in situ) PMID:14681479
- Gstp1: (TS22, RNA in situ) PMID:14681479
- Gstm5: (TS22, RNA in situ) PMID:14681479
- Rec8: (TS22, RNA in situ) PMID:14681479
- Podxl: (TS22, RNA in situ) PMID:14681479; (TS26, RNA in situ) PMID:15661640; 1 more
- Rars1: (TS22, RNA in situ) PMID:14681479
- Nkx2-4: (TS22, RNA in situ) PMID:14681479
- Vamp2: (TS22, RNA in situ) PMID:14681479
- Rsph1 (radial spoke head 1 homolog (Chlamydomonas)): (TS22, RNA in situ) PMID:14681479
- Tenm3: (TS22, RNA in situ) PMID:14681479
- Meis2: (TS22, RNA in situ) PMID:14681479
- Lynx1 (Ly6/neurotoxin 1): (TS22, RNA in situ) PMID:14681479
- Ugt2b34: (TS22, RNA in situ) PMID:14681479
- Grm1: (TS22, RNA in situ) PMID:17953485; (TS22, RNA in situ) PMID:14681479
- Trappc10: (TS22, RNA in situ) PMID:14681479
- Efnb1: (TS22, RNA in situ) PMID:14681479
- Pigv: (TS22, RNA in situ) PMID:14681479
- Wnk1 (WNK lysine deficient protein kinase 1): (TS22, RNA in situ) PMID:14681479
- E4f1: (TS22, RNA in situ) PMID:14681479
- Anpep: (TS22, RNA in situ) PMID:14681479
- B4galt3: (TS22, RNA in situ) PMID:14681479
- Acadsb: (TS22, RNA in situ) PMID:14681479
- Map2k6: (TS22, RNA in situ) PMID:14681479
- Smim11: (TS22, RNA in situ) PMID:14681479
- Gpx6: (TS22, RNA in situ) PMID:14681479
- Ptprt: (TS22, RNA in situ) PMID:17953485; (TS22, RNA in situ) PMID:14681479
- Chaf1b: (TS22, RNA in situ) PMID:14681479
- Kpna4: (TS22, RNA in situ) PMID:14681479
- Nkx2-5: (TS22, RNA in situ) PMID:14681479
- Col4a1: (TS22, RNA in situ) PMID:14681479
- St6gal1: (TS22, RNA in situ) PMID:14681479
- Nsf: (TS22, RNA in situ) PMID:14681479
- Polr3h (polymerase (RNA) III (DNA directed) polypeptide H): (TS22, RNA in situ) PMID:14681479
- Mapk8ip2: (TS22, RNA in situ) PMID:14681479
- Abcc5: (TS22, RNA in situ) PMID:14681479
- Rpn2: (TS22, RNA in situ) PMID:14681479
- Kif4: (TS22, RNA in situ) PMID:14681479
- Cdk1: (TS22, RNA in situ) PMID:14681479
- Ganab: (TS22, RNA in situ) PMID:14681479
- Atp6v1h: (TS22, RNA in situ) PMID:14681479
- Trhr: (TS22, RNA in situ) PMID:14681479
- Fkbp3: (TS22, RNA in situ) PMID:14681479
- Pde8b: (TS22, RNA in situ) PMID:14681479
- St3gal1: (TS22, RNA in situ) PMID:14681479
- Ap2b1: (TS22, RNA in situ) PMID:14681479
- C1galt1: (TS22, RNA in situ) PMID:14681479
- Gabrb1: (TS22, RNA in situ) PMID:14681479; (TS22, RNA in situ) PMID:17953485
- Sema3c: (TS22, RNA in situ) PMID:14681479
